metal ion binding (GO:0046872)
Mus musculus, miEAA, GO Annotations indirect mature

microRNAs (47):
mmu-let-7e-5p, mmu-miR-1195, mmu-miR-124-3p, mmu-miR-135a-5p, mmu-miR-135b-5p, mmu-miR-136-5p, mmu-miR-149-5p, mmu-miR-15a-5p, mmu-miR-17-5p, mmu-miR-181a-5p, mmu-miR-182-3p, mmu-miR-1894-5p, mmu-miR-190a-5p, mmu-miR-1927, mmu-miR-1938, mmu-miR-1983, mmu-miR-19b-3p, mmu-miR-2136, mmu-miR-223-3p, mmu-miR-26a-5p, mmu-miR-297a-5p, mmu-miR-301b-3p, mmu-miR-3062-5p, mmu-miR-3087-3p, mmu-miR-3089-5p,
mmu-miR-30e-5p, mmu-miR-324-3p, mmu-miR-340-5p, mmu-miR-3470a, mmu-miR-3473c, mmu-miR-3967, mmu-miR-3971, mmu-miR-412-3p, mmu-miR-425-5p, mmu-miR-466d-5p, mmu-miR-466i-5p, mmu-miR-466k, mmu-miR-466l-5p, mmu-miR-501-3p, mmu-miR-541-5p, mmu-miR-692, mmu-miR-704, mmu-miR-743a-3p, mmu-miR-743b-3p, mmu-miR-758-3p, mmu-miR-7b-5p, mmu-miR-9-5p
